Organism: Mus musculus
Source: Gene Ontology annotations
Aspect: biological process
Evidence codes: IBA biological aspect of ancestor; IEA electronic annotation; ISO sequence orthology; ISS sequence or structural similarity

Genes annotated directly (2):
- Dpyd (dihydropyrimidine dehydrogenase): involved in, ISS; IBA; IEA; ISO
- Dpys (dihydropyrimidinase): involved in, ISO; IEA; ISS PMID:8307005

GO term: uracil catabolic process
The chemical reactions and pathways resulting in the breakdown of uracil, 2,4-dioxopyrimidine, one of the pyrimidine bases occurring in RNA, but not in DNA.
Identifier: GO:0006212
Synonyms: uracil breakdown; uracil catabolism; uracil degradation
Parent terms: is a pyrimidine nucleobase catabolic process; is a uracil metabolic process
